Organism: Schizosaccharomyces pombe
Source: PomBase single-locus phenotype annotations

Genes whose perturbation gives this phenotype (1):
- ltc1 (sterol transfer protein Ltc1): ltc1-StARTdelta (partial_amino_acid_deletion, Not assayed or wild type, microscopy) PMID:32320462

Phenotype: normal protein localization to endoplasmic reticulum membrane
A cell phenotype observed in the vegetative growth phase of the life cycle in which the localization of a protein to the endoplasmic reticulum membrane is normal (i.e. indistinguishable from wild type).
Identifier: FYPO:0007442
Synonyms: normal protein localization to endoplasmic reticulum membrane during vegetative growth; normal protein localization to ER membrane
Parent terms: is a normal protein localization to endoplasmic reticulum during vegetative growth
